Organism: Homo sapiens
Source: miRecords validated targets

Validated targets (1):
- RFX4 (regulatory factor X4): PMID 17553428

microRNA: miR-132
